Organism: Homo sapiens
Source: miEAA, GO Annotations indirect mature

microRNAs (75):
hsa-miR-4537, hsa-miR-1910-3p, hsa-miR-6893-5p, hsa-miR-100-5p, hsa-miR-101-3p, hsa-miR-181c-5p, hsa-miR-485-5p, hsa-miR-185-5p, hsa-miR-4454, hsa-miR-432-5p, hsa-miR-1306-5p, hsa-miR-6504-3p, hsa-miR-203a-3p, hsa-miR-6808-5p, hsa-miR-6511a-5p, hsa-miR-4649-3p, hsa-miR-665, hsa-miR-30e-5p, hsa-miR-3144-3p, hsa-miR-18a-3p, hsa-miR-18a-5p, hsa-miR-4695-5p, hsa-miR-376c-3p, hsa-miR-6759-3p, hsa-miR-7160-5p,
hsa-miR-374a-5p, hsa-miR-4747-3p, hsa-miR-421, hsa-miR-101-5p, hsa-miR-186-3p, hsa-miR-4735-3p, hsa-miR-4768-3p, hsa-miR-3136-3p, hsa-miR-572, hsa-miR-378a-5p, hsa-miR-4438, hsa-miR-543, hsa-miR-4478, hsa-miR-6771-5p, hsa-miR-302f, hsa-miR-4262, hsa-miR-6746-5p, hsa-miR-218-5p, hsa-miR-1827, hsa-miR-92a-3p, hsa-miR-30b-5p, hsa-miR-106a-5p, hsa-miR-181b-5p, hsa-miR-18b-5p, hsa-miR-6840-3p,
hsa-miR-377-3p, hsa-miR-1279, hsa-miR-223-3p, hsa-miR-650, hsa-miR-6884-5p, hsa-miR-940, hsa-miR-383-5p, hsa-miR-30c-5p, hsa-miR-3929, hsa-miR-181a-5p, hsa-miR-5007-3p, hsa-miR-7155-3p, hsa-miR-30a-5p, hsa-miR-3133, hsa-miR-2467-3p, hsa-miR-26a-5p, hsa-miR-219b-3p, hsa-miR-7151-3p, hsa-miR-8070, hsa-let-7f-5p, hsa-miR-4722-5p, hsa-miR-181d-5p, hsa-miR-3612, hsa-miR-30d-5p, hsa-miR-19b-3p

microRNA set: establishment of protein-containing complex localization to telomere (GO:0097695)
